Organism: Escherichia coli K-12
Source: Gene Ontology annotations
Aspect: biological process
Evidence codes: IDA direct assay; IMP mutant phenotype

Genes annotated directly (2):
- adk (adenylate kinase): acts upstream of or within, IMP PMID:166976
- guaC (GMP reductase): acts upstream of or within, IDA PMID:14419794

GO term: purine ribonucleotide interconversion
The chemical reactions and pathways by which a purine ribonucleotide is synthesized from another purine ribonucleotide.
Identifier: GO:0015951
Parent terms: is a purine ribonucleotide metabolic process; is a purine nucleotide interconversion
